# ZNF90 (zinc finger protein 90)

Organism: Homo sapiens
Source: ChEA3 tissue library, ovary
Content: genes co-expressed with the factor in samples of this tissue

Co-expressed genes (300):
ARHGAP15, SRRM4, AC073065.3, GSG1, GSDMA, NANOG, DPRX, AC008686.1, RP11-484L7.1, ZNF578, CSTPP1, DMC1, RPL3L, NAP1L6P, HTN1, CA5A, ZNF766, RP11-15G8.1, MISFA, FAAP24, ACTL11P, RP4-701O16.5, KRT18P14, OR3B1P, KLRK1,
AKR1B1P7, LY9, WDR93, RAB6D, NOX5, LLNLF-187D8.1, RP11-346I3.2, HNRNPA1P28, MARCKSL1P2, CCDC90B, RP11-345E19.2, ZNF396, NPFFR1, AL136097.1, PRAMEF18, PROX1, RP3-391O22.3, TMEM105, AC005040.3, HNRNPA1P40, NHLH1, RP11-1003J3.1, ASB4, RP11-624D20.1, ARHGAP28,
RPS4XP14, IGHV1OR16-2, KCNS2, SUMO2P1, RP11-2I17.1, TRIM22, HCRTR2, CHRM1, CTD-2315A10.2, HMGB3P22, RP11-24B13.2, OR7E35P, RP11-420O16.2, HMGB3P11, SYNC, RP11-737O24.3, RP11-153I24.5, ACTG1P4, IGKV1D-42, RP11-231P20.6, KRT18P54, ZNF101, TCERG1L, RP11-546B8.3, RP11-497J7.4,
ORC4, RP11-65N13.6, CNPY1, TNFRSF11A, ZNF566, MAPRE1P1, CTD-2299E8.1, OR4A7P, RP1-13D10.2, MAGEE2, RP11-383G6.4, RCBTB2P1, CFAP65, TTLL5, RP11-504E21.1, ATXN3, ASS1P5, RP11-216N21.1, CTD-2593A12.3, KCNJ6, RP11-306I1.1, RP11-440D17.2, MAGEB10, THAP12P4, PGBD4P2,
HMGB1P17, ACTG1P23, OR7A3P, AC005307.3, RP11-560B16.5, RP11-25J3.2, ADAM20P3, RP11-323K10.1, RP11-465I4.3, TCEAL5, RGS8, RP6-127F18.2, CCKAR, SSR1P2, EI24P3, RP11-187E13.3, HNRNPKP1, GALP, RP11-758H6.1, MLECP1, IGHV3-75, RP11-391J13.1, RP11-485B17.10, OR4A43P, RPSAP68,
CTC-490E21.13, MTATP6P4, GEMIN6, BRD9P1, H3P38, OR56A7P, RP11-210K20.6, RP11-400G3.3, MTHFD2P7, NDUFV3, AL590763.5, RP11-430G17.1, OR7E26P, CHRM5, PEBP4, OR2A13P, DHRS7C, NECAP1P2, KLLN, CSAG2, RP11-487I5.4, OR3A3, OR4D5, DFFB, AP001425.14,
API5P1, RP11-381O7.3, AC241377.1, PSPN, MIPEPP1, RP11-629F19.1, RP11-794C22.2, DDX11L8, MTRFR, HNRNPLP1, SAP18P3, RP3-486D24.1, OPRPN, CABP1, MBL3P, NME7, RP11-434C1.6, CFL1P1, MOXD2P, HTR5BP, RUNDC3A, SULT1B1, RP11-147B8.4, KRT18P55, ZNF273,
RGSL1, PACRGL, KCNB1, KCNAB1, RP11-74M13.4, CD300E, MORN3, GPM6A, SLC44A3, SIGLECL1, DELEC1, RP11-1167A19.6, ARHGAP23P1, SIGLEC9, GPR42, SPACA5, KCNK6, SEPTIN12, RP11-777B9.1, XRCC6P2, BTBD7P1, FAM149B1P1, TMEM182, RP11-314N2.2, RP11-318K12.1,
CLEC1B, CEACAMP1, GOLGA6L22, AC007237.2, KRT16P1, RP11-608O8.2, ANKRD62, DROSHA, DRC11, SSTR2, RP3-406C18.2, AAMDC, PSG2, GXYLT1P4, RILPL2, NIPSNAP3B, RPL3P8, ROPN1B, MED9, OR7E59P, TCTN1, EIF4E1B, AC073333.1, NBPF22P, KANK3,
ZNF66, PRR20A, PRR20B, PRR20D, PRR20E, GXYLT1P3, AC026150.6, SCD5, SRRM5, RPL12P6, TRAV10, MYL6P4, HSPB2-C11orf52, ADCY2, LRRC36, DISC1, SMIM2, SAG, SNX29P2, METTL2A, IQUB, RP11-123C21.2, ZNF670-ZNF695, CYP4F8, GAPDHP24,
PHACTR3, RP11-325P15.1, FOXN1, AL023806.1, PRELP, AKIP1, SLC10A2, TAS2R39, SCGB3A2, ACOT11, GPR37L1, SUCLA2P2, BNIP3P41, UPP2, RP11-680E19.1, CNOT2, ZNF442, MTND2P29, DSC2, AC000367.1, SCRG1, OR10J8P, LRRC37A5P, SETD6, ZNF546,
LRRC57, AC073135.8, CICP6, KPNA5, SLC25A16, CDH9, MTCO3P16, RPP14, RIPPLY3, CRB1, LRRC69, MDGA2, GFI1B, AC074141.3, KCNH7, GNG7, TBC1D8B, CCNDBP1, IQCF3, RPS6P20, ELMOD3, STMND1, PARP15, VN1R21P, RLN3
